Organism: Drosophila melanogaster
Source: Alliance of Genome Resources disease annotations
Evidence codes: IEA electronic annotation

Associated genes (1):
- Hr96 (Hormone receptor-like in 96): marker via orthology, IEA based on VDR (Hsa)

Disease: Mycobacterium avium complex disease
A primary bacterial infectious disease that results in infection, has material basis in Mycobacterium avium complex (MAC), which is transmitted by inhalation or transmitted by ingestion of via the respiratory or gastrointestinal tract respectively. The bacteria cause disseminated infection in HIV infected people, while pulmonary disease in immunocompetent persons.
Identifier: DOID:2755
Synonyms: Infection due to Mycobacterium intracellulare; MAC disease; Mycobacterium avium complex; Mycobacterium avium infection; Mycobacterium Avium-Intracellulare Infection; Mycobacterium intracellulare Infection
Parent terms: is a primary bacterial infectious disease; is a Nontuberculous Mycobacterium Infections
